Microbulbifer thermotolerans: curated Gene Ontology annotations
Source: UniProt-GOA
Evidence codes: EXP inferred from experiment

beta-agarase activity (molecular function, GO:0033916)
- agaO (Beta-agarase AgaO): enables, EXP PMID:15490156
- agaA (Beta-agarase AgaA): enables, EXP PMID:15170112
